Relations of Homo sapiens TSPAN7 in MSigDB transcription factor motif sets, through Pathway Commons

TSPAN7 has its expression controlled by ATF2; ATF3; ATP12A; CEBPA; CREB1; E4F1; ESRRA; FOXA1; GFI1; GTF3A; JUN; LEF1; MAZ; NF1; NFIL3; RORA; RREB1; TFCP2; VSX1; XBP1; ZBTB14.